microRNA set: Shu complex
Species: Homo sapiens
Database: miEAA, miRPathDB GO Cellular component mature

microRNAs (2):
- hsa-miR-4534
- hsa-miR-8082
